Organism: Macaca mulatta
Source: Gene Ontology annotations
Aspect: biological process
Evidence codes: IEA electronic annotation

Genes annotated directly (2):
- WNT2B (Wnt family member 2B): involved in, IEA
- WNT7B (Wnt family member 7B): involved in, IEA

Further genes annotated to more specific terms (1):
SIX3

GO term: forebrain regionalization
The regionalization process resulting in the creation of areas within the forebrain that will direct the behavior of cell migration in differentiation as the forebrain develops.
Identifier: GO:0021871
Parent terms: is a regionalization; part of forebrain development
Child terms with annotated genes: forebrain dorsal/ventral pattern formation (1); telencephalon regionalization (1)
